# regulation of neuron migration

Organism: Macaca mulatta
Source: Gene Ontology annotations
Aspect: biological process
Evidence codes: IBA biological aspect of ancestor; IEA electronic annotation

Any process that modulates the frequency, rate or extent of neuron migration.

Genes annotated directly (1):
- KIF26A (kinesin family member 26A): involved in, IBA; IEA

Genes annotated directly: involved in, IEA (10):
CAMK2A, CAMK2B, CTNNA2, IGSF10, NSMF, NTNG1, NTNG2, PHACTR1, PLXNB2, VRK1

Further genes annotated to more specific terms (14):
NEXMIF KIF20B ADGRG1 ARHGEF2 RELN MDK ZNF609 SEMA6A NIPBL ADAT2 RAPGEF2 SHTN1 PLAA DAB2IP

Identifier: GO:2001222
Synonyms: regulation of neuron chemotaxis; regulation of neuronal migration
Parent terms: is a regulation of cell migration
Regulates: regulates neuron migration
Child terms with annotated genes: regulation of motor neuron migration (1); negative regulation of neuron migration (2); positive regulation of neuron migration (13)
